Organism: Homo sapiens
Source: DSigDB
Evidence: approved drug, ChEMBL activity

Targets (1):
- ALDH1A1 (aldehyde dehydrogenase 1 family member A1): Potency 7943.3 nM

Compound: metronidazole
